Cell type: Stem cell, Brain
Species: Mus musculus
Database: CellMarker 2.0
Cell Ontology: CL:0000034
Papers: MHC class I protein is expressed by neurons and neural progenitors in mid-gestation mouse brain. Molecular and cellular neurosciences 2012 (PMID 23147111) | Effects of silica and titanium oxide particles on a human neural stem cell line: morphology, mitochondrial activity, and gene expression of differentiation markers. International journal of molecular sciences 2014 (PMID 24992594) | Gene signatures of quiescent glioblastoma cells reveal mesenchymal shift and interactions with niche microenvironment. EBioMedicine 2019 (PMID 30952620) | Activation of a neural stem cell transcriptional program in parenchymal astrocytes. eLife 2020 (PMID 32744501) | Multi-modal Single-Cell Analysis Reveals Brain Immune Landscape Plasticity during Aging and Gut Microbiota Dysbiosis. Cell reports 2020 (PMID 33264626) | Potential roles of stem cell marker genes in axon regeneration. Experimental & molecular medicine 2021 (PMID 33446881) | Transcriptional profiling of mouse peripheral nerves to the single-cell level to build a sciatic nerve ATlas (SNAT). eLife 2021 (PMID 33890853)
Tissue: Brain
Condition: normal

Marker genes (24):
- Ascl1 (achaete-scute family bHLH transcription factor 1): experiment (PMID 32744501)
- Cd81 (CD81 antigen): experiment (PMID 32744501)
- Cd9 (CD9 antigen): experiment (PMID 32744501)
- Cdkn1c (cyclin dependent kinase inhibitor 1C): experiment (PMID 30952620)
- D133: experiment (PMID 30952620)
- Egfr (epidermal growth factor receptor): experiment (PMID 32744501)
- Fabp7 (fatty acid binding protein 7, brain): reported as Blbp; experiment (PMID 32744501)
- Gfap (glial fibrillary acidic protein): experiment (PMID 32744501)
- Ly6a (lymphocyte antigen 6 family member A): review (PMID 33264626)
- Nanog (Nanog homeobox): experiment (PMID 30952620)
- Nestin: experiment (PMID 23147111, 24992594)
- Notch1 (notch 1): review (PMID 33446881)
- Nr2e1 (nuclear receptor subfamily 2, group E, member 1): experiment (PMID 30952620)
- Olig2 (oligodendrocyte transcription factor 2): experiment (PMID 30952620)
- Pax6 (paired box 6): experiment (PMID 30952620)
- Pou3f1 (POU domain, class 3, transcription factor 1): reported as Oct6; experiment (PMID 33890853)
- Pou5f1 (POU domain, class 5, transcription factor 1): reported as Oct4; experiment (PMID 30952620)
- Prom1 (prominin 1): experiment (PMID 32744501)
- Slc1a3 (solute carrier family 1 (glial high affinity glutamate transporter), member 3): experiment (PMID 32744501)
- Sox10 (SRY (sex determining region Y)-box 10): experiment (PMID 33890853)
- Sox2 (SRY (sex determining region Y)-box 2): experiment (PMID 30952620)
- Sox9 (SRY (sex determining region Y)-box 9): experiment (PMID 30952620)
- Thbs4 (thrombospondin 4): experiment (PMID 32744501)
- Vim (vimentin): experiment (PMID 32744501)
